regulation of RNA biosynthetic process
Homo sapiens, Gene Ontology annotations

Any process that modulates the frequency, rate or extent of RNA biosynthetic process.

Identifier: GO:2001141
Synonyms: regulation of RNA anabolism; regulation of RNA biosynthesis; regulation of RNA formation; regulation of RNA synthesis
Parent terms: is a regulation of macromolecule biosynthetic process; is a regulation of RNA metabolic process
Regulates: regulates RNA biosynthetic process
Child terms with annotated genes: regulation of DNA-templated transcription (3215); regulation of termination of DNA-templated transcription (7); regulation of single stranded viral RNA replication via double stranded DNA intermediate (13); negative regulation of RNA biosynthetic process (1319); positive regulation of RNA biosynthetic process (1616)
Aspect: biological process
Further genes annotated only to more specific terms: 3226
Evidence codes: IDA direct assay; IMP mutant phenotype

Genes annotated directly (2):
- MED1 (mediator complex subunit 1): involved in, IMP PMID:17223341
- MITF (melanocyte inducing transcription factor): involved in, IDA PMID:16411896
